Set: RASSF7
Species: Homo sapiens
Database: Harmonizome dataset Pathway Commons Protein-Protein Interactions
Description: Ras association (RalGDS/AF-6) domain family (N-terminal) member 7.  (NCBI Entrez Gene Database, 8045)
Link: http://www.ncbi.nlm.nih.gov/gene/8045
Set type: interacting protein
Association: protein-protein associations from low-throughput or high-throughput protein-protein interaction data
Measurement: association by data aggregation

Genes (56):
- A2ML1 (alpha-2-macroglobulin like 1)
- ANXA1 (annexin A1)
- AZGP1 (alpha-2-glycoprotein 1, zinc-binding)
- C1orf35 (chromosome 1 open reading frame 35)
- CCDC85B (coiled-coil domain containing 85B)
- CCDC85C (coiled-coil domain containing 85C)
- CHMP1B (charged multivesicular body protein 1B)
- CPVL (carboxypeptidase vitellogenic like)
- CSNK2A1 (casein kinase 2 alpha 1)
- CSNK2B (casein kinase 2 beta)
- CSTA (cystatin A)
- CTSD (cathepsin D)
- DDB1 (damage specific DNA binding protein 1)
- DISC1 (DISC1 scaffold protein)
- DOCK7 (dedicator of cytokinesis 7)
- DVL1 (dishevelled segment polarity protein 1)
- DVL2 (dishevelled segment polarity protein 2)
- DVL3 (dishevelled segment polarity protein 3)
- G3BP1 (G3BP stress granule assembly factor 1)
- GDI2 (GDP dissociation inhibitor 2)
- GGCT (gamma-glutamylcyclotransferase)
- HSPA4 (heat shock protein family A (Hsp70) member 4)
- HSPH1 (heat shock protein family H (Hsp110) member 1)
- KCMF1 (potassium channel modulatory factor 1)
- LRCH2 (leucine rich repeats and calponin homology domain containing 2)
- MCM7 (minichromosome maintenance complex component 7)
- NPAS2 (neuronal PAS domain protein 2)
- PARD3 (par-3 family cell polarity regulator)
- PCBP1 (poly(rC) binding protein 1)
- PPP1CA (protein phosphatase 1 catalytic subunit alpha)
- PPP1CB (protein phosphatase 1 catalytic subunit beta)
- PPP1CC (protein phosphatase 1 catalytic subunit gamma)
- PPP1R13B (protein phosphatase 1 regulatory subunit 13B)
- PPP1R2 (protein phosphatase 1 regulatory inhibitor subunit 2)
- PRICKLE1 (prickle planar cell polarity protein 1)
- PRICKLE3 (prickle planar cell polarity protein 3)
- PTOV1 (PTOV1 extended AT-hook containing adaptor protein)
- PTPN13 (protein tyrosine phosphatase non-receptor type 13)
- RASSF10 (Ras association domain family member 10)
- RASSF8 (Ras association domain family member 8)
- RASSF9 (Ras association domain family member 9)
- RBBP4 (RB binding protein 4, chromatin remodeling factor)
- S100A14 (S100 calcium binding protein A14)
- S100A7 (S100 calcium binding protein A7)
- SAPCD2 (suppressor APC domain containing 2)
- SERPINB3 (serpin family B member 3)
- SERPINB4 (serpin family B member 4)
- SMR3B (submaxillary gland androgen regulated protein 3B)
- SNAP29 (synaptosome associated protein 29)
- SPRR2E (small proline rich protein 2E)
- SRRM2 (serine/arginine repetitive matrix 2)
- TCOF1 (treacle ribosome biogenesis factor 1)
- TP53BP2 (tumor protein p53 binding protein 2)
- TSC1 (TSC complex subunit 1)
- USP9X (ubiquitin specific peptidase 9 X-linked)
- VANGL1 (VANGL planar cell polarity protein 1)
